Organism: Mus musculus
Source: MSigDB 2026.2.Mm, Mammalian Phenotype Ontology

Members (62):
- Arhgdia (Rho GDP dissociation inhibitor alpha)
- B9d1 (B9 protein domain 1)
- Enkd1 (enkurin domain containing 1)
- Nphs2 (nephrosis 2, podocin)
- Ddr1 (discoidin domain receptor family, member 1)
- Bcl2 (B cell leukemia/lymphoma 2)
- Cep55 (centrosomal protein 55)
- Crb3 (crumbs family member 3)
- Glis3 (GLIS family zinc finger 3)
- Gstz1 (glutathione transferase zeta 1 (maleylacetoacetate isomerase))
- Tlr4 (toll-like receptor 4)
- Intu (inturned planar cell polarity protein)
- Mks1 (MKS transition zone complex subunit 1)
- Galc (galactosylceramidase)
- Dcn (decorin)
- Rrm2b (ribonucleotide reductase M2 B (TP53 inducible))
- Wwtr1 (WW domain containing transcription regulator 1)
- Aqp11 (aquaporin 11)
- Ano1 (anoctamin 1, calcium activated chloride channel)
- Mocos (molybdenum cofactor sulfurase)
- Tmem67 (transmembrane protein 67)
- Atmin (ATM interactor)
- Pkd1 (polycystin 1, transient receptor potential channel interacting)
- Inpp5e (inositol polyphosphate-5-phosphatase E)
- Cplane1 (ciliogenesis and planar polarity effector 1)
- Slc4a4 (solute carrier family 4 (anion exchanger), member 4)
- Ift88 (intraflagellar transport 88)
- Mgat5b (mannoside acetylglucosaminyltransferase 5, isoenzyme B)
- Bbs4 (Bardet-Biedl syndrome 4)
- G6pc1 (glucose-6-phosphatase catalytic subunit 1)
- Lzts2 (leucine zipper, putative tumor suppressor 2)
- Xdh (xanthine dehydrogenase)
- Sdccag8 (serologically defined colon cancer antigen 8)
- Man2b1 (mannosidase 2, alpha B1)
- Clec2h (C-type lectin domain family 2, member h)
- Nos3 (nitric oxide synthase 3, endothelial cell)
- Nphp1 (nephronophthisis 1 (juvenile) homolog (human))
- Cc2d2a (coiled-coil and C2 domain containing 2A)
- Nphp3 (nephronophthisis 3 (adolescent))
- Tgfb2 (transforming growth factor, beta 2)
- Trpv5 (transient receptor potential cation channel, subfamily V, member 5)
- Cdk10 (cyclin dependent kinase 10)
- Naglu (alpha-N-acetylglucosaminidase (Sanfilippo disease IIIB))
- Cep290 (centrosomal protein 290)
- Bdkrb2 (bradykinin receptor, beta 2)
- Sugct (succinyl-CoA glutarate-CoA transferase)
- Prdx6 (peroxiredoxin 6)
- Bbs10 (Bardet-Biedl syndrome 10)
- Pkhd1 (polycystic kidney and hepatic disease 1)
- Dact3 (dishevelled-binding antagonist of beta-catenin 3)
- Nek9 (NIMA (never in mitosis gene a)-related expressed kinase 9)
- Nfat5 (nuclear factor of activated T cells 5)
- Arhgap35 (Rho GTPase activating protein 35)
- Ccp110 (centriolar coiled coil protein 110)
- Smad3 (SMAD family member 3)
- Lamb2 (laminin, beta 2)
- Alms1 (ALMS1, centrosome and basal body associated)
- Lin7c (lin-7 homolog C, crumbs cell polarity complex component)
- Fan1 (FANCD2/FANCI-associated nuclease 1)
- Tmem216 (transmembrane protein 216)
- Gcnt2 (glucosaminyl (N-acetyl) transferase 2)
- Arsg (arylsulfatase G)

Gene set: MP_ABNORMAL_KIDNEY_EPITHELIUM_MORPHOLOGY
any structural anomaly of the cellular avascular layer of the kidney luminar surfaces
Exact source: MP:0004967
